Set: Variola virus hypothetical protein (gene: B22R)
Species: Homo sapiens
Database: Enrichr library Virus-Host PPI P-HIPSTer 2020
Set type: human proteins that interact, or are predicted to interact, with a virus or viral protein
Resource: http://phipster.org/

Genes (76):
MSN, SUMO1, ZBTB17, H4C1, SRC, ZBTB40, ZBTB7A, BTBD8, RB1, SKP1, STAT3, BTBD3, ZBTB5, YWHAB, ZBTB21, SANBR, YWHAH, KLHL6, EZR, YWHAE, KLHL23, TRIM28, ING5, KCTD2, BTBD9,
YWHAQ, SIRT1, BTBD7, EP300, ZBTB37, PIK3R1, HSPA4, KLHL31, BAIAP2L2, GRB2, ZBTB44, H2AC20, SUMO2, ZBTB16, RAD23B, PSME3, ESR1, ZBTB43, KAT2A, BTBD6, GAN, KCTD5, UBD, SPOP, LGALS3BP,
HSPA8, ZBTB41, STAT1, ITGA4, UBC, BAG3, H2AX, ZBTB46, VARS1, MYNN, KCTD17, BTBD19, CTNNB1, HSPA5, BCL6, YWHAG, ZBTB9, APP, RXRA, SPOPL, SFN, KLHL36, YWHAZ, PSMD1, ISG15,
BTBD16
